# thin dermal layer

Organism: Mus musculus (genes given as human orthologs)
Source: Harmonizome dataset MPO Gene-Phenotype Associations
Set type: phenotype
Association: gene-phenotype associations from phenotyping studies of knockout mice
Measurement: association by various assays depending on phenotype

reduced thickness of the dermis (Mammalian Phenotype Ontology, MP_0001244)

Genes (17):
- BGN (biglycan)
- BUB1B (BUB1 mitotic checkpoint serine/threonine kinase B)
- CBS (cystathionine beta-synthase)
- COL5A2 (collagen type V alpha 2 chain)
- CYP7A1 (cytochrome P450 family 7 subfamily A member 1)
- DCN (decorin)
- DPT (dermatopontin)
- EDARADD (EDAR associated via death domain)
- FGFR2 (fibroblast growth factor receptor 2)
- LMNA (lamin A/C)
- PNN (pinin, desmosome associated protein)
- RAF1 (Raf-1 proto-oncogene, serine/threonine kinase)
- RGN (regucalcin)
- SCG5 (secretogranin V)
- TP53 (tumor protein p53)
- TWIST2 (twist family bHLH transcription factor 2)
- ZDHHC13 (zDHHC palmitoyltransferase 13)

Link: http://www.informatics.jax.org/searches/Phat.cgi?id=MP:0001244
